microRNA set: regulation of presynapse organization (GO:0099174)
Species: Mus musculus
Database: miEAA, GO Annotations indirect mature

microRNAs (3):
mmu-miR-30e-5p, mmu-miR-340-5p, mmu-miR-466l-3p
